# Tmem56

Organism: Mus musculus
Source: miEAA, miRTarBase mature

microRNAs (7):
mmu-miR-410-3p, mmu-miR-141-3p, mmu-miR-466l-3p, mmu-miR-344e-3p, mmu-miR-344d-3p, mmu-miR-200a-3p, mmu-miR-425-5p
